Organism: Homo sapiens
Source: ChEA3 tissue library, upper GI
Content: genes co-expressed with the factor in samples of this tissue

Co-expressed genes (300):
FADS3, SYT14, RP11-93O17.2, RIC8B, SLC2A4, ZNF26, SHOX, OSBPL6, SLC3A1, MYOG, PPARA, PCDHB1, AC006509.7, TRIM41, NR6A1, MIXL1, PLEKHA3, RP11-179A10.2, ARID3A, TPH1, TTC39C, SCIN, PCDHGA10, GPM6A, SLC13A5,
WIPF3, ME2, NTNG1, GCNT4, SLC30A7, RP5-994D16.11, MIA2, PLD5, PRCP, SLC60A2P1, PPM1N, PRRG3, ADAM17, SPATA17, SPATA4, PCNX2, SRGAP1, GTF2IP13, DCD, SCYL3, RP11-229P13.2, OR9Q1, RP11-617J18.1, GRIN2A, BICC1,
TRABD2A, RP11-484L7.1, LCMT2, CDIN1, ARHGEF26, SDC3, PLCE1, CACNA1A, NABP1, SULT1A1, TTC19, TMEM106B, RP11-290O12.1, ZNF70, ZNF397, RP11-154D6.2, MSR1, ZBTB20, RIT1, HMGN1P14, USP8, CTD-2299E8.1, APOOL, SIX3, RDH11,
PTEN, AVL9, SLX4IP, CCNI2, RP11-628J14.1, WDR43, ZNF280B, EYA1, SINHCAFP3, ATAD3C, HS3ST1, GBP1P1, KLLN, GIGYF1, RP11-354K4.1, PLA2G4C, ZNF426, SLITRK2, USF1, SENP5, ZNF414, ZNHIT1, LRTM1, RP11-694O4.1, BAP1,
AC000367.1, RP11-325O24.5, CARD8, GSTM3, RP5-928E24.4, UGT2B11, UBE2W, CADPS, RPSAP48, GABBR2, HEPACAM, RP11-38O23.4, COX7B, MIMS1, HTATSF1P1, ANKRD1, MMAB, CRB1, GMFB, NKX3-1, PARD6B, MACC1, FGF8, L2HGDH, KLHL34,
SENP7, CTD-2062F14.2, NPM1P40, RP13-93L13.2, IREB2, CPEB1, ESRRB, RNASEH2B, SRSF6, RP11-24B13.2, RP11-217O12.1, NOG, ADH6, RIC3, ZNF7, FAM107A, PGBD4, KAT7, BMPR1B, UBXN6, SOCS2, MAFF, NMD3, GDPGP1, ZNF83,
RPS3AP46, AC008810.1, AL135745.1, TFDP2, LMOD3, RP11-480O10.2, ZNF688, GJD2, FOXP1, CDH6, YIPF4, BTN3A2, ZNF100, HS3ST3B1, TULP4, CHST12, BTBD7P1, TMTC3, B3GAT2, CHMP3, FGF12, BROX, KCNJ3, RBM22P2, TNRC6B,
MIX23, DPP6, MTO1, TTC39B, TIMM50, CAMK2B, EEF1A1P31, RP11-334E6.2, RPGRIP1, NEUROD2, RP3-455H14.1, BZW1, PLA2R1, AC109486.1, ZNF557, TNFRSF13C, MTHFD2P1, PIAS2, PDK1, FBXL18, SLC24A2, CNNM2, UBE2D4, APOBEC3D, SRGAP2B,
SLITRK4, PCDHA5, EMX2, HNRNPA1P54, SCAND2P, KANK1, SEZ6, DPPA4, FAM124A, LMO3, ZSWIM1, MAST4, ZNF302, MAEA, SPG7, PAX5, CNTLN, MLLT3, RP11-113I24.1, HSPA4, ITGAX, RP11-22C8.1, ASB8, LRRC69, RNF152,
LLNLF-187D8.1, REX1BD, ATP5F1A, CPB1, CA14, PDGFA, CNKSR2, KIAA1210, RGS16, GPR35, RP11-358L22.2, BCDIN3D, LYPD4, FBXO33, PSMB9, IRF2BPL, BTBD9, CHST5, GPR85, USP28, RPS14P4, ZNF121, SOX11, GTF2H5, MRPS23,
EFR3B, NAALADL2, KPNB1, PAN3, RGS12, RAD54L2, NCALD, IL5RA, MARCHF6, TMEM144, H4C15, RP11-536C10.14, DCUN1D3, SLC25A48, RAPGEF4, SFI1, RAD51C, RILPL1, EML6, TRBVB, OR2AH1P, EIF3KP3, HMGB1P32, PRRT2, ORC6,
SENP2, RPS26P8, PA2G4P1, SHH, ERBB3, SAG, PTGIR, AC004386.4, USP27X, LYRM1, DSEL, SNRPBP1, RAD52, RP1-34L19.1, AF111168.1, CD47, C2CD2L, RP4-569D19.5, MTND1P23, RNF122, OR4C50P, RP5-1049N15.2, AC008914.1, RP13-643D4.1, BACH2

Transcription factor: ZNF268 (zinc finger protein 268)
